GO term: cellular response to caloric restriction
Species: Mus musculus
Database: Gene Ontology annotations
Description: Any process that results in a change in state or activity of a cell or an organism (in terms of movement, secretion, enzyme production, gene expression, etc.) as a result of a of caloric restriction, insufficient food energy intake.
Identifier: GO:0061433
Parent terms: is a cellular response to stress; is a response to caloric restriction
Aspect: biological process
Evidence codes: IDA direct assay

Genes annotated directly (1):
- Sirt2 (sirtuin 2): involved in, IDA PMID:17521387
